Organism: Escherichia coli K-12
Source: Gene Ontology annotations
Aspect: biological process
Evidence codes: IEP expression pattern; IMP mutant phenotype

Genes annotated directly (3):
- yjjB (putative succinate exporter YjjB): acts upstream of or within, IEP PMID:24789011; IMP PMID:24789011
- rcnB (periplasmic protein involved in Ni/Co export): acts upstream of or within, IEP PMID:24789011; IMP PMID:24789011
- yaiW (surface-exposed outer membrane lipoprotein): acts upstream of or within, IMP PMID:24214946

GO term: response to peptide
Any process that results in a change in state or activity of a cell or an organism (in terms of movement, secretion, enzyme production, gene expression, etc.) as a result of a peptide stimulus.
Identifier: GO:1901652
Parent terms: is a response to chemical
